Gene set: plasma levels of liver enzymes
Species: Homo sapiens
Database: Harmonizome dataset GAD Gene-Disease Associations
Description: disease cluster belonging to disease group metabolic (Genetic Association Database)
Set type: disease
Association: gene-disease associations curated from genetic association studies
Measurement: genetic association by data aggregation from genome-wide association and other genetic association studies

Genes (19):
LRRC75B, ERLIN1, ABO, POU2F1, ALPL, HNF1A, C12orf43, JMJD1C, PNPLA3, CPN1, RAP1GAP, CHUK, NBPF3, REEP3, SAMM50, HNF1A-AS1, GGT1, GPLD1, ADAMTS13
